Organism: Homo sapiens
Source: Harmonizome dataset HMDB Metabolites of Enzymes
Set type: metabolite
Association: protein-metabolite associations by manual literature curation
Measurement: association by literature curation

Genes (34):
- LIPA (lipase A, lysosomal acid type)
- PLB1 (phospholipase B1)
- MOGAT3 (monoacylglycerol O-acyltransferase 3)
- DGAT2 (diacylglycerol O-acyltransferase 2)
- APOE (apolipoprotein E)
- P4HB (prolyl 4-hydroxylase subunit beta)
- LIPF (lipase F, gastric type)
- APOA4 (apolipoprotein A4)
- PNPLA4 (patatin like domain 4, phospholipase and triacylglycerol lipase)
- LIPC (lipase C, hepatic type)
- MOGAT1 (monoacylglycerol O-acyltransferase 1)
- APOA1 (apolipoprotein A1)
- PNLIPRP2 (pancreatic lipase related protein 2 (gene/pseudogene))
- CPT1A (carnitine palmitoyltransferase 1A)
- APOC3 (apolipoprotein C3)
- SLC27A1 (solute carrier family 27 member 1)
- LIPG (lipase G, endothelial type)
- APOB (apolipoprotein B)
- PNLIP (pancreatic lipase)
- CPT2 (carnitine palmitoyltransferase 2)
- MOGAT2 (monoacylglycerol O-acyltransferase 2)
- CES1 (carboxylesterase 1)
- LIPE (lipase E, hormone sensitive type)
- PNPLA3 (patatin like domain 3, 1-acylglycerol-3-phosphate O-acyltransferase)
- CD36 (CD36 molecule (CD36 blood group))
- PNLIPRP1 (pancreatic lipase related protein 1)
- MGLL (monoglyceride lipase)
- DGAT1 (diacylglycerol O-acyltransferase 1)
- CETP (cholesteryl ester transfer protein)
- LPL (lipoprotein lipase)
- MTTP (microsomal triglyceride transfer protein)
- CEL (carboxyl ester lipase)
- APOA5 (apolipoprotein A5)
- CPT1B (carnitine palmitoyltransferase 1B)

Gene set: TG(22:5(4Z,7Z,10Z,13Z,16Z)/20:1(11Z)/18:3(9Z,12Z,15Z))
Link: http://www.hmdb.ca/metabolites/HMDB54998
